Gene list: PMC4891818-srep27114-s5.xls-CDK1-symbol CDK1
Species: Homo sapiens
Database: Enrichr library Rummagene kinases
Study: PMC4891818
Set type: gene sets mined from supplementary tables of open-access papers
Resource: https://rummagene.com/

Genes (577):
ABCF1 ACTA2 ACTB ACTBL2 ACTL6A ADAR AGL AGO1 AGO2 AGO3 AHNAK AIFM1 AIMP2 ALDOC ALYREF AMPD1 ANXA1 ANXA2 ANXA2P2 AP1B1 AP2A1 AP2A2 AP2B1 AP2M1 APOBEC3B
APOBEC3D APOBEC3F APOBEC3G APOBEC3H ARF1 ARF4 ARHGEF2 ARID1A ASCC2 ASCC3 ASPH ATP1A1 ATP1A2 ATP2A1 ATP2A2 ATP5F1A ATP5F1B ATP5F1C ATP5PD ATP5PO ATXN2L BAG2 BAG4 BRIX1 BSG
C1QBP CAD CAPN2 CAPRIN1 CAVIN1 CAVIN2 CCDC18 CCNA1 CCNA2 CCNB1 CCNB2 CCNK CCNO CCT2 CCT3 CCT5 CCT6A CCT7 CCT8 CDC37 CDC5L CDK1 CDK15 CDK3 CDK4
CDKN1A CDKN1B CDKN1C CDS1 CIRBP CKAP4 CKS1B CKS2 CLTC COPA CPNE2 CPNE7 CPSF6 CRY1 CTTN CUL1 DAP3 DAZAP1 DDX1 DDX17 DDX18 DDX21 DDX31 DDX3X DDX41
DDX5 DDX6 DEK DGKA DHX15 DHX29 DHX30 DHX36 DHX57 DHX9 DICER1 DIMT1 DKC1 DLD DNAJA1 DNAJA2 DNAJB11 DNAJC10 DNAJC9 DND1 DOCK7 DPF2 DSP DYNC1H1 EBNA1BP2
EEF1A1 EEF1A1P5 EEF1A2 EIF2AK2 EIF2S1 EIF2S2 EIF2S3 EIF2S3B EIF3A EIF3B EIF3D EIF3F EIF3G EIF3H EIF3L EIF3M EIF4A3 EIF4G1 EIF5A EIF5AL1 EIF5B ELAVL1 ELAVL2 ELOC EML3
EPRS1 ERI1 ESRP1 EWSR1 EXOSC10 EXOSC2 EXOSC3 EXOSC7 FAM120A FARS2 FASN FLNB FMR1 FN3KRP FUS FXR1 FXR2 G3BP1 G3BP2 GAPDH GCN1 GEMIN5 GNL2 GNL3 GRSF1
GRWD1 GSTP1 GTF3C2 GTPBP4 H1-10 H1-2 H1-5 H2AC4 H2AC8 HNRNPA0 HNRNPA1 HNRNPA1L2 HNRNPA1L3 HNRNPA2B1 HNRNPA3 HNRNPAB HNRNPC HNRNPCL1 HNRNPCL2 HNRNPCL4 HNRNPD HNRNPDL HNRNPF HNRNPH1 HNRNPH3
HNRNPK HNRNPL HNRNPM HNRNPR HNRNPU HNRNPUL1 HNRNPUL2 HP1BP3 HSP90AA1 HSP90AA4P HSP90AB1 HSP90AB3P HSP90B1 HSP90B2P HSPA1L HSPA2 HSPA4 HSPA5 HSPA8 HSPA9 HSPB1 HSPD1 HSPH1 IARS1 IGF2BP2
IGF2BP3 ILF2 ILF3 IQGAP1 ITGB4 JUP KARS1 KHSRP KIAA1217 KLHL12 KLHL38 KPNB1 KRT1 KRT10 KRT14 KRT16 KRT2 KRT5 KRT6A KRT6B KRT6C KRT7 KRT71 KRT75 KRT76
KRT9 KYAT3 LAMA3 LAMC2 LARP1 LARP4 LARP4B LBR LGALS3BP LIG3 LMNA LMNB1 LRPPRC LSM12 LUC7L LUC7L2 LUC7L3 LYAR MACF1 MAP7D1 MATR3 MGST3 MNDA MORC3 MOV10
MPHOSPH10 MRPL11 MRPL39 MRPL41 MRPL44 MRPL46 MRPL47 MRPL49 MRPS18B MRPS21 MRPS22 MRPS28 MRPS31 MSI2 MTDH MVP MYBBP1A MYH9 NAT10 NCBP1 NCBP2 NCBP2L NCBP3 NCLN NDUFS2
NEMF NIFK NMT2 NONO NOP16 NOP53 NOP58 NPM1 NQO2 NSUN2 NUCLEOLIN NUDT21 NUFIP2 OBI1 OCRL P4HA1 PABPC1 PABPC3 PABPC4 PAIP2 PARP1 PARP4 PCBP1 PCBP2 PCMT1
PCNA PDHB PDIA6 PFKL PFKP PKM PKMYT1 PLEC PLEKHG3 PLOD1 PNPT1 POP1 POP7 PPIA PPIB PPP1R15A PPP2CA PRDX1 PRKRA PRMT1 PRPF19 PRPF39 PSMC1 PSMC3 PSMD12
PTBP1 PTDSS1 PUF60 PURA PWP1 PYGB PYHIN1 PYM1 QDPR RACK1 RANBP9 RARS1 RBBP4 RBFOX2 RBM10 RBM28 RBM3 RBM39 RBM6 RBMS1 RBMS2 RCN2 RDX RHOT2 RNMT
RNPS1 RPL10A RPL10L RPL11 RPL12 RPL13 RPL13A RPL14 RPL15 RPL18 RPL18A RPL19 RPL22 RPL23 RPL23A RPL24 RPL27 RPL27A RPL28 RPL3 RPL30 RPL31 RPL35A RPL36 RPL36A
RPL36AL RPL37A RPL37AP8 RPL38 RPL4 RPL5 RPL6 RPL7A RPL8 RPL9 RPLP0 RPLP0P6 RPLP1 RPLP2 RPS10 RPS11 RPS13 RPS14 RPS15 RPS15A RPS16 RPS17 RPS19 RPS2 RPS20
RPS21 RPS23 RPS24 RPS25 RPS27 RPS28 RPS3 RPS3A RPS4X RPS5 RPS6 RPS7 RPS8 RPS9 RRBP1 RRP8 RSL1D1 RTCB RTRAF RUVBL1 RUVBL2 SART3 SDHA SEC14L4 SEC23A
SEC24A SEC24B SERBP1 SERPINH1 SF1 SF3A3 SF3B1 SF3B3 SF3B4 SF3B6 SFPQ SKP1 SKP2 SLC1A5 SLC25A1 SLC25A11 SLC25A13 SLC25A3 SLC25A4 SLC25A5 SLC7A5 SMARCA4 SMARCA5 SMARCC1 SMARCC2
SNRNP70 SNRPA SNRPB SNRPC SNRPD1 SNRPD2 SNRPD3 SNRPE SNRPF SNRPG SNRPGP15 SNX9 SOX15 SPATA9 SPTAN1 SQOR SRA1 SRP14 SRPK1 SRRM2 SRRT SRSF1 SRSF2 SRSF3 SRSF4
SRSF5 SRSF7 SRSF9 SSB SSR1 SSR4 STAU1 STAU2 STRAP STRBP SUCLG2 SYNCRIP TAF15 TARDBP TBC1D10B TBC1D9B TBL2 TCP1 TEP1 TEX10 TFAM TFG TIA1 TIAL1 TIMM50
TJP1 TMEM165 TNRC6B TOB1 TOE1 TOP1 TRA2B TRAK2 TRIM21 TRIM25 TRIM29 TRMT1L TRMT6 TSLIG3A TSLIG3B TSR1 TTN TUBA1C TUBA4A TUBB TUBB1 TUBB2A TUBB3 TUBB4B TUBB6
TUFM TXN U2AF2 U2SURP UBA1 UBAP2L UGGT1 UPF1 UQCRC2 USP10 USP15 VCL WDR6 WEE1 XRCC5 XRCC6 XRN2 YBX1 YBX3 YTHDF2 YTHDF3 YWHAE YWHAG YWHAZ ZC3HAV1
ZNF638 ZZEF1
